Organism: Gallus gallus
Source: Gene Ontology annotations
Aspect: molecular function
Evidence codes: IBA biological aspect of ancestor; IEA electronic annotation

Genes annotated directly (1):
- METTL23 (methyltransferase like 23): enables, IBA; IEA

GO term: histone H3R17 methyltransferase activity
Catalysis of the reaction: S-adenosyl-L-methionine + (histone H3)-arginine (position 17) = S-adenosyl-L-homocysteine + (histone H3)-N-methyl-arginine (position 17). This reaction is the addition of a methyl group to the arginine residue at position 17 of histone H3.
Identifier: GO:0035642
Synonyms: histone methylase activity (H3-R17 specific); histone methyltransferase activity (H3-R17 specific); histone-arginine N-methyltransferase activity (H3-R17 specific); histone-H3R17 methyltransferase activity
Parent terms: is a protein-arginine N-methyltransferase activity; is a histone H3 methyltransferase activity
